Disease: glycoproteinosis
Species: Homo sapiens
Database: Alliance of Genome Resources disease annotations
Description: A mucolipidosis that is characterized by a deficiency of the enzyme alpha-N -acetyl neuraminidase (sialidase).
Identifier: DOID:3343
Synonyms: cherry red spot myoclonus syndrome; ganglioside sialidase deficiency disease; mucolipidosis type III; pseudo-Hurler disease; pseudo-Hurler diseases; Pseudo Hurler Polydystrophy
Parent terms: is a mucolipidosis; is a carbohydrate metabolic disorder; is a Metabolic Bone Diseases; is a Lysosomal Storage Diseases, Nervous System
Child terms with annotated genes: microvillus inclusion disease (3); mucolipidosis II alpha/beta (1); mucolipidosis III alpha/beta (1); mucolipidosis III gamma (1)
Evidence codes: IAGP association of genotype and phenotype; IEA electronic annotation

Associated genes (5):
- MCOLN1 (mucolipin TRP cation channel 1): implicated, IAGP PMID:10973263 | implicated via orthology, IEA based on Trpml (Dme)
- MCOLN3 (mucolipin TRP cation channel 3): implicated via orthology, IEA based on Trpml (Dme)
- NEU1 (neuraminidase 1): implicated via orthology, IEA based on Neu1 (Mmu)
- MCOLN2 (mucolipin TRP cation channel 2): implicated via orthology, IEA based on Trpml (Dme)
- GNPTG (N-acetylglucosamine-1-phosphate transferase subunit gamma): implicated, IAGP PMID:10712439

Further genes annotated to more specific terms (4):
- MYO5A (myosin VA)
- GNPTAB (N-acetylglucosamine-1-phosphate transferase subunits alpha and beta)
- CDC42 (cell division cycle 42)
- MYO5B (myosin VB)
